Organism: Homo sapiens
Source: DSigDB
Evidence: ChEMBL activity

Targets (2):
- NFE2L2 (NFE2 like bZIP transcription factor 2): Potency 8199.5 nM
- KDM4A (lysine demethylase 4A): Potency 11220.2 nM

Compound: CHEMBL1287980
